Organism: Caenorhabditis elegans
Source: Gene Ontology annotations
Aspect: molecular function
Evidence codes: IBA biological aspect of ancestor; IEA electronic annotation

Genes annotated directly (6):
- F59E12.6 (ubiquitinyl hydrolase 1): enables, IBA
- psme-4: enables, IEA
- rad-23 (UV excision repair protein RAD23): enables, IBA
- T28B8.3: enables, IEA
- T28B8.4: enables, IEA
- usp-14 (Ubiquitin carboxyl-terminal hydrolase 14): enables, IBA

GO term: proteasome binding
Binding to a proteasome, a large multisubunit protein complex that catalyzes protein degradation.
Identifier: GO:0070628
Parent terms: is a protein-containing complex binding
